GO term: cAMP-dependent protein kinase activity
Species: Dictyostelium discoideum
Database: Gene Ontology annotations
Description: cAMP-dependent catalysis of the reaction: ATP + a protein = ADP + a phosphoprotein.
Identifier: GO:0004691
Synonyms: 3',5' cAMP-dependent protein kinase activity; 3',5'-cAMP-dependent protein kinase activity; adenosine 3',5'-cyclophosphate-dependent protein kinase activity; cAMP-dependent protein kinase, intrinsic catalyst activity; cyclic AMP-dependent protein kinase activity
Parent terms: is a cyclic nucleotide-dependent protein kinase activity
Aspect: molecular function
Evidence codes: IBA biological aspect of ancestor; IDA direct assay; IEA electronic annotation; IMP mutant phenotype

Genes annotated directly (6):
- DDB_G0284029 (PKA family protein kinase): enables, IBA
- pkaC (PKA family protein kinase): enables, IDA PMID:12392578; IMP PMID:1330484; IMP PMID:1332055; IDA (regulates culmination involved in sorocarp development) PMID:26485773; 2 more
- pkaD (PKA family protein kinase): enables, IBA
- pkbA (AKT family protein kinase): enables, IDA PMID:10873800; IDA (has input pakA) PMID:11389841; IEA
- pkgB (SGK family protein kinase): enables, IDA PMID:10873800; IEA
- zakA (CZAK family protein kinase): enables, IMP PMID:17085634
